# Acaca

Organism: Mus musculus
Source: miEAA, miRTarBase mature

microRNAs (2):
- mmu-miR-7b-5p
- mmu-miR-425-5p
